Organism: Homo sapiens
Source: Human Phenotype Ontology gene annotations

Genes with this phenotype in their diseases (2):
- AFG2A (AAA ATPase AFG2A): Microcephaly-intellectual disability-sensorineural hearing loss-epilepsy-abnormal muscle tone syndrome (ORPHA:457351, frequent)
- GNB1 (G protein subunit beta 1): intellectual developmental disorder, autosomal dominant 42 (OMIM:616973, 1/13)

Phenotype: Severe receptive language delay
A severe delay in the acquisition of the ability to understand the speech of others.
Identifier: HP:0011352
Parent terms: is a Receptive language delay
